Organism: Mus musculus
Source: miEAA, miRBase Seed family mature

microRNAs (1):
mmu-miR-7044-5p

microRNA set: UGUGGUG
